Phenotype: Agenesis of permanent molar
Species: Homo sapiens
Database: Human Phenotype Ontology gene annotations
Description: Agenesis of secondary molar tooth.
Identifier: HP:0011055
Synonyms: Agenesis of secondary molar; Failure of development of permanent molar; Failure of development of secondary molar
Parent terms: is a Agenesis of molar
Child terms with annotated genes: Agenesis of first permanent molar tooth (13); Agenesis of second permanent molar (1)

Genes with this phenotype in their diseases (1):
- PAX9 (paired box 9): tooth agenesis, selective, 3 (OMIM:604625, 16/16)

Further genes annotated to more specific terms (12):
WNT10B, WNT10A, EDARADD, MSX1, IRF6, KCTD1, FGFR1, SUMO1, TGFA, GREM2, EDA, LRP6
